# Lung V2 (HLCA)-ann Level 4-EC General Capillary

Organism: Homo sapiens
Source: Enrichr library Azimuth 2023
Set type: marker genes of a cell type
Resource: https://azimuth.hubmapconsortium.org/

Genes (9):
AQP1, CLDN5, EGFL7, FCN3, GNG11, IFI27, SPARCL1, TM4SF1, VWF
